Disease: autosomal recessive chronic granulomatous disease 4
Species: Xenopus laevis
Database: Alliance of Genome Resources disease annotations
Description: A chronic granulomatous disease characterized by autosomal recessive inheritance that has material basis in mutation in the CYBA gene on chromosome 16q24.2.
Identifier: DOID:0070193
Synonyms: autosomal recessive chronic granulomatous disease cytochrome b-negative; autosomal recessive cytochrome b-negative CGD; CGD4; CGD due to deficiency of the alpha subunit of cytochrome b; chronic granulomatous disease due to deficiency of CYBA; chronic granulomatous disease due to deficiency of the alpha subunit of cytochrome B
Parent terms: is a autosomal recessive disease; is a chronic granulomatous disease
Evidence codes: IEA electronic annotation

Associated genes (2):
- cyba.L (cytochrome b-245 alpha polypeptide L homeolog): implicated via orthology, IEA based on CYBA (Hsa)
- cyba.S (cytochrome b-245 alpha polypeptide S homeolog): implicated via orthology, IEA based on CYBA (Hsa)
